mitochondrial electron transport, NADH to ubiquinone
Homo sapiens, Gene Ontology annotations

The transfer of electrons from NADH to ubiquinone that occurs during oxidative phosphorylation.

Identifier: GO:0006120
Synonyms: oxidative phosphorylation, NADH to ubiquinone
Parent terms: is a aerobic electron transport chain; part of mitochondrial ATP synthesis coupled electron transport
Aspect: biological process
Evidence codes: IBA biological aspect of ancestor; IC inferred by curator; IDA direct assay; IEA electronic annotation; IMP mutant phenotype; NAS non-traceable author statement; TAS traceable author statement

Genes annotated directly (44):
- COXFA4 (cytochrome c oxidase associated subunit FA4): involved in, NAS PMID:9878551
- MT-ND1 (mitochondrially encoded NADH dehydrogenase 1): involved in, IMP PMID:1959619; NAS PMID:3921850
- MT-ND2 (mitochondrially encoded NADH dehydrogenase 2): involved in, IMP PMID:16996290; NAS PMID:3921850; NAS PMID:9475751; IEA; 1 more
- MT-ND3 (mitochondrially encoded NADH dehydrogenase 3): involved in, IMP PMID:25118196; NAS PMID:3921850
- MT-ND4 (mitochondrially encoded NADH dehydrogenase 4): involved in, IMP PMID:15250827; NAS PMID:3921850; IMP PMID:8344246; IMP PMID:8644732
- MT-ND4L (mitochondrially encoded NADH 4L dehydrogenase): involved in, NAS PMID:3921850
- MT-ND5 (mitochondrially encoded NADH dehydrogenase 5): involved in, IMP PMID:15250827; NAS PMID:3921850
- MT-ND6 (mitochondrially encoded NADH dehydrogenase 6): involved in, IMP PMID:14595656; IMP PMID:8644732; IEA
- NDUFA1 (NADH:ubiquinone oxidoreductase subunit A1): involved in, NAS PMID:9878551
- NDUFA10 (NADH:ubiquinone oxidoreductase subunit A10): involved in, NAS PMID:9878551; IEA; IBA
- NDUFA11 (NADH:ubiquinone oxidoreductase subunit A11): involved in, IEA
- NDUFA2 (NADH:ubiquinone oxidoreductase subunit A2): involved in, NAS PMID:9878551
- NDUFA3 (NADH:ubiquinone oxidoreductase subunit A3): involved in, NAS PMID:9878551
- NDUFA5 (NADH:ubiquinone oxidoreductase subunit A5): involved in, NAS PMID:9878551
- NDUFA6 (NADH:ubiquinone oxidoreductase subunit A6): involved in, NAS PMID:9878551
- NDUFA7 (NADH:ubiquinone oxidoreductase subunit A7): involved in, NAS PMID:9878551; IBA
- NDUFA8 (NADH:ubiquinone oxidoreductase subunit A8): involved in, NAS PMID:9878551; IEA
- NDUFA9 (NADH:ubiquinone oxidoreductase subunit A9): involved in, NAS PMID:9878551
- NDUFAB1 (NADH:ubiquinone oxidoreductase subunit AB1): involved in, NAS PMID:9878551
- NDUFAF1 (NADH:ubiquinone oxidoreductase complex assembly factor 1): involved in, NAS PMID:11935339
- NDUFB1 (NADH:ubiquinone oxidoreductase subunit B1): involved in, NAS PMID:9878551
- NDUFB10 (NADH:ubiquinone oxidoreductase subunit B10): involved in, NAS PMID:9878551
- NDUFB2 (NADH:ubiquinone oxidoreductase subunit B2): involved in, NAS PMID:9878551; IBA
- NDUFB3 (NADH:ubiquinone oxidoreductase subunit B3): involved in, TAS PMID:9425316; NAS PMID:9878551; IBA
- NDUFB4 (NADH:ubiquinone oxidoreductase subunit B4): involved in, NAS PMID:9878551
- NDUFB5 (NADH:ubiquinone oxidoreductase subunit B5): involved in, TAS PMID:9425316; NAS PMID:9878551
- NDUFB6 (NADH:ubiquinone oxidoreductase subunit B6): involved in, TAS PMID:9760212; NAS PMID:9878551; IEA
- NDUFB7 (NADH:ubiquinone oxidoreductase subunit B7): involved in, NAS PMID:9878551
- NDUFB8 (NADH:ubiquinone oxidoreductase subunit B8): involved in, NAS PMID:9878551; IEA
- NDUFB9 (NADH:ubiquinone oxidoreductase subunit B9): involved in, TAS PMID:8661098; NAS PMID:9878551; IEA
- NDUFC1 (NADH:ubiquinone oxidoreductase subunit C1): involved in, TAS PMID:9425316; NAS PMID:9878551
- NDUFC2 (NADH:ubiquinone oxidoreductase subunit C2): involved in, NAS PMID:9878551; IEA
- NDUFC2-KCTD14 (NDUFC2-KCTD14 readthrough): involved in, IEA
- NDUFS1 (NADH:ubiquinone oxidoreductase core subunit S1): involved in, IMP PMID:31557978; NAS PMID:9878551; IBA
- NDUFS2 (NADH:ubiquinone oxidoreductase core subunit S2): involved in, IMP PMID:30922174; NAS PMID:9647766; NAS PMID:9878551; IBA; 1 more
- NDUFS3 (NADH:ubiquinone oxidoreductase core subunit S3): involved in, IMP PMID:14729820; IMP PMID:30140060; NAS PMID:9647766; NAS PMID:9878551; 1 more
- NDUFS4 (NADH:ubiquinone oxidoreductase subunit S4): involved in, NAS PMID:9463323; NAS PMID:9878551
- NDUFS5 (NADH:ubiquinone oxidoreductase subunit S5): involved in, NAS PMID:10070614; NAS PMID:9878551
- NDUFS6 (NADH:ubiquinone oxidoreductase subunit S6): involved in, NAS PMID:9647766; NAS PMID:9878551; IEA; IBA
- NDUFS7 (NADH:ubiquinone oxidoreductase core subunit S7): involved in, IMP PMID:17275378; NAS PMID:8938450; NAS PMID:9878551
- NDUFS8 (NADH:ubiquinone oxidoreductase core subunit S8): involved in, IMP PMID:22499348; NAS PMID:9666055; NAS PMID:9878551; IBA
- NDUFV1 (NADH:ubiquinone oxidoreductase core subunit V1): involved in, IC PMID:11112787; IDA PMID:28844695; NAS PMID:9878551; IBA; 1 more
- NDUFV2 (NADH:ubiquinone oxidoreductase core subunit V2): involved in, IMP PMID:12754703; IDA PMID:28844695; NAS PMID:9570948; NAS PMID:9878551; 2 more
- NDUFV3 (NADH:ubiquinone oxidoreductase subunit V3): involved in, TAS PMID:9344673; NAS PMID:9878551
